Gene set: Thyroid cancer follicular
Species: Homo sapiens
Database: Enrichr library Rare Diseases AutoRIF Gene Lists
Set type: genes associated with a disease
Resource: https://amp.pharm.mssm.edu/geneshot/

Genes (100):
ABO, ADM, AGA, AKT1, AKT2, ALK, ANG, APC, BAD, BAX, BCL2, BRAF, CASP3, CASP8, CAV1, CCNB1, CCND1, CD34, CD4, CD44, CD5, CD68, CDH1, CDKN1A, CDKN1B,
CDKN2A, CEACAM5, CGA, CITED1, CKAP4, CTNNB1, CXCR4, DDIT3, DICER1, EGF, EGFR, EPCAM, ERBB2, FAP, FAS, FGF2, FOS, FOXE1, GAL, GAN, HGF, HMGA2, HRAS, HTT, ICAM1,
KIT, KRAS, LGALS3, MARCO, MKI67, MMP2, MTOR, MYC, NCAM1, NCOA4, NKX2-1, NME1, NODAL, NRAS, NTRK1, NTRK3, PAX8, PCNA, PDC, PIK3CA, POLE, POR, PPARG, PTEN, PTGS2,
PTH, PTS, RASSF1, RET, RHO, S100A4, SFN, SLC26A4, SMAD4, SRC, SRI, STAT3, TERT, TFF3, TG, TGFB1, THRB, THY1, TNF, TP53, TPO, TRH, TSHR, TTF1, VEGFA
